Organism: Homo sapiens
Source: Enrichr library Orphanet Augmented 2021
Set type: genes associated with a disease
Resource: http://www.orphadata.org/

Genes (101):
SYNC, GNG12, SEPTIN10, APLP2, FN1, CORO1C, FSTL1, EXT2, SHC1, SRPX, EHD2, SLC9D1, ANXA5, PLOD1, PVR, FAM114A1, ANO10, CTTN, SNX24, MARVELD1, CDC42EP1, NIBAN2, NECTIN2, EXT1, CD151,
TSPAN4, RAB32, CKAP4, TAX1BP3, ADAM9, PAPSS2, DYNC1I2, SNX7, TPM1, IL13RA1, SH3BP4, CD59, NDST1, ITGB1, ACO1, DSTN, TPBG, ACTN1, SDC4, FKBP9, RHOC, MYOF, SERPINH1, TUBB6, GPR176,
P4HA2, KDELR2, RND3, VAMP3, CTDSPL, PPIC, TCEAL9, PTTG1IP, GPX8, KIF13A, SLC66A1LP, RTL8B, LAMB2, CTNND1, SNX33, QSOX1, MPZL1, RTN4, LAMB1, KDELR3, HTRA1, SCARB2, CCN1, CDR2L, ZDHHC3,
VCL, CD63, CRTAP, HEBP1, RHBDF1, ITGB5, SH3PXD2B, VAT1, OLFML3, CAVIN3, S100A16, CALU, ASPH, CAVIN1, CTNNA1, CYFIP1, RAI14, GLB1, ARF4, LAPTM4A, FUCA2, TP53I3, DOCK1, CTSL, RAB13,
HEXB

Set: Adult-onset autosomal recessive cerebellar ataxia ORPHA:284289
